Kinase: STK3 (serine/threonine kinase 3)
Species: Homo sapiens
Database: KEA3, mentha library
Content: binding partners from mentha

Interacting proteins (100):
- KIF2C (kinesin family member 2C)
- BTRC (beta-transducin repeat containing E3 ubiquitin protein ligase)
- GABARAPL2 (GABA type A receptor associated protein like 2)
- PRDX1 (peroxiredoxin 1)
- CSNK1E (casein kinase 1 epsilon)
- MOB1B (MOB kinase activator 1B)
- MAP1B (microtubule associated protein 1B)
- RUNDC3B (RUN domain containing 3B)
- NRDC (nardilysin convertase)
- FREM1 (FRAS1 related extracellular matrix 1)
- CEP128 (centrosomal protein 128)
- AURKB (aurora kinase B)
- CNKSR1 (connector enhancer of kinase suppressor of Ras 1)
- EIF4EBP1 (eukaryotic translation initiation factor 4E binding protein 1)
- PEX19 (peroxisomal biogenesis factor 19)
- ZNF695 (zinc finger protein 695)
- TFPT (TCF3 fusion partner)
- ACACA (acetyl-CoA carboxylase alpha)
- RASSF6 (Ras association domain family member 6)
- KHSRP (KH-type splicing regulatory protein)
- NEB (nebulin)
- STRN4 (striatin 4)
- KIF2B (kinesin family member 2B)
- RASSF2 (Ras association domain family member 2)
- HSPE1 (heat shock protein family E (Hsp10) member 1)
- GABARAPL1 (GABA type A receptor associated protein like 1)
- WWTR1 (WW domain containing transcription regulator 1)
- STRN (striatin)
- CACYBP (calcyclin binding protein)
- EPRS1 (glutamyl-prolyl-tRNA synthetase 1)
- SULT2A1 (sulfotransferase family 2A member 1)
- FGFR1OP2 (FGFR1 oncogene partner 2)
- HSCB (HscB mitochondrial iron-sulfur cluster cochaperone)
- LRRK2 (leucine rich repeat kinase 2)
- EGLN3 (egl-9 family hypoxia inducible factor 3)
- MAP1LC3B (microtubule associated protein 1 light chain 3 beta)
- SLMAP (sarcolemma associated protein)
- CASP3 (caspase 3)
- CPNE1 (copine 1)
- AKT1 (AKT serine/threonine kinase 1)
- STK4 (serine/threonine kinase 4)
- DST (dystonin)
- MOB4 (MOB family member 4, phocein)
- KIF3B (kinesin family member 3B)
- NSUN5 (NOP2/Sun RNA methyltransferase 5)
- VAPB (VAMP associated protein B and C)
- RASSF3 (Ras association domain family member 3)
- RASSF1 (Ras association domain family member 1)
- MAP1LC3C (microtubule associated protein 1 light chain 3 gamma)
- PTPN14 (protein tyrosine phosphatase non-receptor type 14)
- LATS1 (large tumor suppressor kinase 1)
- STRN3 (striatin 3)
- GABARAP (GABA type A receptor-associated protein)
- MAP1S (microtubule associated protein 1S)
- ZIM2 (zinc finger imprinted 2)
- SQSTM1 (sequestosome 1)
- RIPK4 (receptor interacting serine/threonine kinase 4)
- RAE1 (ribonucleic acid export 1)
- CENPO (centromere protein O)
- PHAX (phosphorylated adaptor for RNA export)
- SNIP1 (Smad nuclear interacting protein 1)
- RASSF4 (Ras association domain family member 4)
- ADCYAP1 (adenylate cyclase activating polypeptide 1)
- ORM2 (orosomucoid 2)
- MBP (myelin basic protein)
- MAP1LC3A (microtubule associated protein 1 light chain 3 alpha)
- ZDHHC17 (zDHHC palmitoyltransferase 17)
- DDAH2 (DDAH family member 2, ADMA-independent)
- ZC3H7A (zinc finger CCCH-type containing 7A)
- IFI16 (interferon gamma inducible protein 16)
- CEP43 (centrosomal protein 43)
- GBP2 (guanylate binding protein 2)
- FBXW11 (F-box and WD repeat domain containing 11)
- RAF1 (Raf-1 proto-oncogene, serine/threonine kinase)
- CDK3 (cyclin dependent kinase 3)
- SKP2 (S-phase kinase associated protein 2)
- STRIP1 (striatin interacting protein 1)
- ATG4B (autophagy related 4B cysteine peptidase)
- SAV1 (salvador family WW domain containing protein 1)
- YWHAB (tyrosine 3-monooxygenase/tryptophan 5-monooxygenase activation protein beta)
- GMCL1 (germ cell-less 1, spermatogenesis associated)
- STK3 (serine/threonine kinase 3)
- GAD1 (glutamate decarboxylase 1)
- MPP1 (MAGUK p55 scaffold protein 1)
- FAM9B (family with sequence similarity 9 member B)
- THAP12 (THAP domain containing 12)
- RASSF5 (Ras association domain family member 5)
- ZNF133 (zinc finger protein 133)
- TRAF1 (TNF receptor associated factor 1)
- MRPL40 (mitochondrial ribosomal protein L40)
- MOB1A (MOB kinase activator 1A)
- CTTNBP2NL (CTTNBP2 N-terminal like)
- ZNF420 (zinc finger protein 420)
- ERLIN2 (ER lipid raft associated 2)
- TSPYL1 (TSPY like 1)
- TAFAZZIN (tafazzin, phospholipid-lysophospholipid transacylase)
- PLK1 (polo like kinase 1)
- VAPA (VAMP associated protein A)
- MTMR7 (myotubularin related protein 7)
- LATS2 (large tumor suppressor kinase 2)
